RAX (retina and anterior neural fold homeobox)
Homo sapiens, ChEA3 tissue library, other lower GI

Content: genes co-expressed with the factor in samples of this tissue

Co-expressed genes (300):
RP11-344L21.1, RP5-934G17.6, AC006328.1, AC012005.2, NF1P6, AF241726.2, RP11-3M1.3, SLC6A6P1, PGGT1BP2, KRT9, ARL6IP1P2, RP11-368J22.2, GAPDHP75, RP11-443I9.1, RPL36P2, RP11-1348G14.7, RP1-153P14.3, AP000351.3, HTR2C, RP11-180I4.1, AC111155.1, OTX2, RP11-454H13.1, RPL21P129, ELOA3BP,
PTF1A, AL590762.7, SLC39A12, RP11-382M14.1, KRT8P10, RP11-509M23.1, GRM8, CELA3A, CTRB2, RP3-469D22.1, CTC-436K13.4, MFRP, DLK1, CLPS, PRSS3P2, SYCN, PRSS1, CPA2, BARHL2, F5, CTRB1, CPA1, ATP6V0CP3, KCNF1, CELA2B,
TTR, CEL, RP11-810O3.2, CCKAR, SLC13A4, HNRNPA1P60, PRSS3P3, AC000077.2, RPSAP23, AMY2B, IRS4, RPSAP28, PNLIPRP1, CELA3B, UTS2R, NDUFB9P2, RP11-166J22.1, ATP4B, RP11-543E8.2, CTD-2521M24.10, RP5-837J1.1, AC099535.4, AHCYP8, RP11-96L14.8, RP11-329A14.2,
CTD-2501O3.2, NCAN, RP4-803A2.1, AC114755.4, NEUROG1, RPL36AP6, RPL7P5, KIRREL2, AIFM3, RNF151, BIRC8, MTHFD2P5, RP11-501C14.9, CABP2, PRSS3P4, PRSS3P5, RP11-28P17.3, NECAP1P1, BSX, RPS15AP25, RPSAP37, CLIC6, CTRL, RPS15AP9, AC006445.6,
RP6-29D12.3, LIPF, AC017079.3, RPS23P7, COL9A1, CELA1, COL9A3, NUCLEOLINP2, ATP5MC2P1, RPLP0P11, RPS7P6, PNLIP, EEF1A1P15, RP11-347C18.1, RP3-406A7.1, AHCYP5, RP5-1108M17.5, RPSAP31, RPL10L, RP11-147K6.2, PRSS3P1, AC108039.1, RP11-92C4.4, SAR1AP1, DPP3P1,
AHCYP7, MT1P3, RP11-429H5.1, FLT1P1, PA2G4P1, RP11-313E4.1, RP11-334L9.1, RP11-716A19.3, RP11-109P14.8, RP11-44N17.1, CTA-714B7.4, RP11-467N20.7, AC021021.1, RP11-958J22.2, EEF1A1P27, RP11-286H14.4, BTF3L4P3, ALDH7A1P3, PLA2G1B, EEF1A1P10, OR1X5P, RPL17P51, EEF1B2P2, RP11-476I15.6, PAX3,
MRPL2P1, WIF1, COL8A2, RP11-107C16.2, ARL2BPP2, BTF3P9, ZIC4, RP11-759L5.2, ASS1P6, ZIC1, CCT4P1, SNRPGP8, LA16C-3G11.7, BTBD17, AMH, RP11-396C23.3, RP13-75G22.1, CTD-2643K12.1, CFL1P4, RAB1C, RP11-355K23B.1, SLC22A17, HLA-DRB8, RP11-77P16.1, RP11-39C10.1,
BNIP3P33, THAP12P6, GSC, SLC25A5P8, HINT1P2, RAD23BP2, RP11-204K16.1, RP5-836E8.1, PNKDP1, CCNQP3, PCDHGB6, RP11-629O4.1, RPL7AP38, WBP1L, RP11-481K9.4, CTC-398G3.2, AC234582.1, COL9A2, RP11-241F15.9, DNAJA1P3, RP11-753E22.2, PPIL1P1, RP11-343B5.1, SNRPCP8, L34079.2,
ZIC2, PSCA, PHF2P2, RP11-361A23.3, ARSI, HNRNPCP10, RP11-672L10.5, RP1-203P18.1, SHC1P1, GRIK5, AHCYP2, COL4A6, COPS5P1, FZD8, HNRNPA3P16, MSNP1, VDAC1P10, RP11-1035H13.3, CHCHD3P1, GNAI2P1, FOXO6, PDIA2, SLC5A5, AC009502.1, NFIX,
RP11-815J4.5, RP11-451J24.1, GFAP, CCDC140, RPL4P4, AC006026.9, RPL17P20, C1DP2, FXYD6P1, CLDN18, PABPC1P10, BPIFB3, RP11-543B16.2, BARX1, API5P1, RHOXF1P3, PCP4, IGLON5, RP11-524L6.2, RPSAP25, RP11-388B24.4, COL2A1, RP11-571E6.1, CLDN19, FTH1P5,
RP11-322A17.1, CLIC1P1, BMI1P1, CASR, SDC4P, RP11-588L15.1, ATP5F1BP1, RP11-342M1.7, LCN9, ZNF469, RP1-313L4.4, ADGRL1, RPS8P3, BRWD1P1, RHBDF1P1, LRRC53, RP11-615I2.3, RP3-426I6.2, PES1P2, CYCSP42, PLPPR3, ABCF2P1, KISS1R, CTD-2122P11.1, AC064850.4,
MTHFD2P7, HMGB1P12, IMPDH1P4, LOXL1, ELN, HSPA8P7, EEF1A1P12, LTBP3, KRT18P43, RP11-59O2.1, NTN1, GUCA1C, COX8C, RP11-136G2.1, TUBB8P6, KLHL38, CRB2, WASF4P, PRDM16, CILP2, RP11-96C23.12, RPS16P9, ZNF503, COX5BP1, AC005014.5
